Organism: Homo sapiens
Source: Gene Ontology annotations
Aspect: biological process
Evidence codes: IBA biological aspect of ancestor; IDA direct assay; IEA electronic annotation; ISS sequence or structural similarity

Genes annotated directly (5):
- MIR21 (microRNA 21): involved in, IDA (has input RAC1; occurs in vascular associated smooth muscle cell) PMID:22158624
- MIR29B1 (microRNA 29b-1): involved in, IDA PMID:25032858
- STMN3 (stathmin 3): involved in, ISS; IEA
- ARHGAP44 (Rho GTPase activating protein 44): involved in, IBA; IEA
- ARHGAP24 (Rho GTPase activating protein 24): involved in, IBA

GO term: negative regulation of Rac protein signal transduction
Any process that stops, prevents, or reduces the frequency, rate or extent of Rac protein signal transduction.
Identifier: GO:0035021
Synonyms: down regulation of Rac protein signal transduction; down-regulation of Rac protein signal transduction; downregulation of Rac protein signal transduction
Parent terms: is a regulation of Rac protein signal transduction; is a negative regulation of small GTPase mediated signal transduction
Regulates: negatively regulates Rac protein signal transduction
